# regulation of metaphase plate congression

Organism: Homo sapiens
Source: Gene Ontology annotations
Aspect: biological process
Evidence codes: IDA direct assay; IMP mutant phenotype

Any process that modulates the rate, frequency, or extent of metaphase plate congression, the alignment of chromosomes at the metaphase plate, a plane halfway between the poles of the spindle.

Genes annotated directly (5):
- DYNC1H1 (dynein cytoplasmic 1 heavy chain 1): involved in, IMP PMID:27462074
- MAD1L1 (mitotic arrest deficient 1 like 1): involved in, IDA PMID:20133940
- NUMA1 (nuclear mitotic apparatus protein 1): involved in, IMP PMID:27462074
- SPAG5 (sperm associated antigen 5): involved in, IMP PMID:27462074
- TTL (tubulin tyrosine ligase): involved in, IMP PMID:25908662

Further genes annotated to more specific terms (10):
- AURKB (aurora kinase B)
- BECN1 (beclin 1)
- BIRC5 (baculoviral IAP repeat containing 5)
- CDCA8 (cell division cycle associated 8)
- CDK1 (cyclin dependent kinase 1)
- HNRNPU (heterogeneous nuclear ribonucleoprotein U)
- INCENP (inner centromere protein)
- KAT2B (lysine acetyltransferase 2B)
- KAT5 (lysine acetyltransferase 5)
- SIRT1 (sirtuin 1)

Identifier: GO:0090235
Synonyms: regulation of chromosome congression
Parent terms: is a regulation of localization
Regulates: regulates metaphase chromosome alignment
Child terms with annotated genes: regulation of attachment of mitotic spindle microtubules to kinetochore (10)
